# LYL1 (LYL1 basic helix-loop-helix family member) (part 1 of 5)

Organism: Homo sapiens
Source: GTRD 20.06
Method: at least one ChIP-seq meta-cluster of the factor in the promoter, -1000 to +100 bp from the transcription start site

Bound genes (13412):
A1BG-AS1 AAAS AADAC AADAT AAGAB AAK1 AAMDC AANAT AAR2 AARSD1 AASDH AASDHPPT AATBC AATF ABCA11P ABCA13 ABCA17P ABCA2 ABCA3 ABCA5 ABCA8 ABCB1 ABCB10 ABCB7 ABCB9
ABCC1 ABCC2 ABCC3 ABCC5 ABCD1 ABCD2 ABCD3 ABCD4 ABCE1 ABCF1 ABCF2 ABCF3 ABCG1 ABCG8 ABHD10 ABHD11 ABHD12 ABHD13 ABHD14A-ACY1 ABHD14B ABHD15 ABHD17A ABHD17B ABHD17C ABHD2
ABI2 ABI3 ABI3BP ABITRAM ABL1 ABL2 ABLIM1 ABLIM2 ABR ABRAXAS1 ABT1 ABTB1 ABTB2 ABTB3 AC001226.1 AC002128.1 AC002310.4 AC002375.1 AC002456.1 AC002480.1 AC003102.1 AC003965.2 AC003991.1 AC004080.1 AC004542.1
AC004637.1 AC004702.1 AC004771.3 AC004803.1 AC004825.2 AC004832.4 AC004839.2 AC004895.1 AC004908.2 AC005041.3 AC005224.1 AC005229.4 AC005280.1 AC005303.1 AC005332.4 AC005342.1 AC005342.2 AC005381.1 AC005392.1 AC005523.1 AC005540.1 AC005614.1 AC005625.1 AC005632.3 AC005692.1
AC005696.1 AC005726.1 AC005740.4 AC005759.1 AC005828.3 AC005828.4 AC005899.5 AC005920.1 AC005920.2 AC005920.4 AC005999.1 AC006026.3 AC006027.1 AC006148.1 AC006213.2 AC006449.6 AC006460.1 AC006483.2 AC007029.1 AC007100.1 AC007220.1 AC007250.1 AC007292.2 AC007333.1 AC007336.1
AC007336.2 AC007384.1 AC007405.2 AC007463.1 AC007663.3 AC007785.1 AC007834.1 AC007879.3 AC007881.2 AC007881.3 AC007950.2 AC008149.1 AC008494.3 AC008572.1 AC008731.1 AC008734.2 AC008735.2 AC008738.1 AC008764.6 AC008764.7 AC008875.1 AC008897.2 AC009063.1 AC009086.2 AC009097.4
AC009108.2 AC009118.1 AC009118.2 AC009126.1 AC009133.2 AC009163.7 AC009229.1 AC009309.1 AC009365.4 AC009403.2 AC009495.3 AC009630.2 AC009720.1 AC009831.1 AC009831.3 AC009950.1 AC009961.1 AC010201.1 AC010205.1 AC010271.2 AC010327.5 AC010333.3 AC010463.3 AC010504.1 AC010536.2
AC010551.3 AC010680.4 AC010735.2 AC010761.2 AC010761.6 AC010913.1 AC010983.1 AC010997.5 AC011445.1 AC011445.2 AC011455.1 AC011462.2 AC011473.2 AC011498.1 AC011498.3 AC011595.2 AC011611.2 AC011726.3 AC011731.1 AC011747.2 AC011815.1 AC011840.3 AC011899.3 AC011990.1 AC012065.1
AC012065.4 AC012150.1 AC012157.2 AC012313.7 AC012313.9 AC012355.1 AC012358.3 AC012368.1 AC012456.2 AC012485.1 AC012588.1 AC012615.1 AC013394.1 AC013403.2 AC013480.1 AC013564.1 AC013565.3 AC013724.1 AC015712.1 AC015722.2 AC015795.1 AC015802.4 AC015802.5 AC015813.1 AC015813.4
AC015819.2 AC015849.2 AC015912.3 AC015923.1 AC016027.1 AC016257.1 AC016405.2 AC016526.4 AC016687.2 AC016737.2 AC016738.1 AC016746.1 AC016831.1 AC016876.3 AC016993.1 AC017048.3 AC017100.1 AC017104.1 AC018521.6 AC018553.2 AC018616.1 AC018648.1 AC018653.1 AC018653.3 AC018685.2
AC018761.2 AC018761.3 AC018904.2 AC018926.2 AC019131.1 AC019193.2 AC019254.1 AC019254.2 AC020612.3 AC020743.2 AC020765.2 AC020891.1 AC020900.1 AC020910.5 AC020922.4 AC020978.4 AC021016.3 AC021192.1 AC021422.1 AC021483.2 AC021491.1 AC021549.1 AC021594.1 AC021594.2 AC021678.2
AC021739.2 AC022007.1 AC022098.2 AC022146.2 AC022182.1 AC022182.2 AC022364.1 AC022441.2 AC022467.1 AC022509.4 AC022535.1 AC022762.2 AC022903.1 AC022966.1 AC023034.1 AC023078.1 AC023389.1 AC023509.3 AC023669.2 AC024267.6 AC024681.2 AC024909.1 AC025048.1 AC025154.1 AC025280.1
AC025283.2 AC025766.1 AC025887.1 AC026191.1 AC026202.2 AC026470.2 AC026585.1 AC026688.2 AC026726.1 AC026950.2 AC027031.2 AC027281.1 AC027335.1 AC027373.1 AC027644.3 AC027682.6 AC034102.3 AC034102.6 AC034226.1 AC034229.1 AC040914.1 AC044802.2 AC046195.2 AC048341.2 AC051619.7
AC051649.1 AC060234.3 AC063923.2 AC063962.1 AC063977.6 AC064805.1 AC064807.3 AC064836.3 AC064874.1 AC067750.1 AC067817.2 AC067852.3 AC067930.1 AC068189.1 AC068205.2 AC068473.5 AC068483.1 AC068580.1 AC068724.1 AC068790.6 AC068831.6 AC069148.1 AC069185.1 AC069213.1 AC073046.1
AC073115.1 AC073263.2 AC073508.3 AC073530.1 AC073842.2 AC073896.4 AC074044.1 AC074050.2 AC074286.1 AC074327.1 AC078846.1 AC078929.1 AC078962.3 AC079015.1 AC079075.1 AC079171.1 AC079305.1 AC079305.3 AC079313.2 AC079354.2 AC079447.1 AC079584.2 AC079779.1 AC079793.1 AC080013.5
AC080078.1 AC083843.2 AC083880.1 AC083906.3 AC084036.1 AC084116.1 AC084125.3 AC084291.1 AC084346.1 AC084398.2 AC084781.1 AC084864.1 AC084871.1 AC087239.1 AC087276.2 AC087289.2 AC087318.1 AC087362.2 AC087623.2 AC087752.3 AC087855.2 AC090049.1 AC090109.1 AC090115.1 AC090125.1
AC090377.1 AC090409.1 AC090506.1 AC090559.2 AC090630.1 AC090772.2 AC090844.2 AC090948.1 AC090948.2 AC090970.2 AC090971.5 AC091043.1 AC091045.1 AC091151.1 AC091212.1 AC091271.1 AC091493.1 AC091820.2 AC091965.1 AC092068.1 AC092120.1 AC092336.1 AC092435.1 AC092598.1 AC092620.2
AC092720.1 AC092747.1 AC092807.3 AC092810.3 AC092902.2 AC092920.1 AC092944.1 AC093249.2 AC093334.1 AC093388.1 AC093503.1 AC093512.1 AC093620.1 AC093725.1 AC095057.2 AC096711.2 AC096736.2 AC096920.1 AC096992.2 AC097358.2 AC097641.2 AC097724.1 AC098587.1 AC098850.2 AC098934.4
AC099063.1 AC099343.2 AC099524.1 AC099541.1 AC099811.5 AC100778.3 AC100827.4 AC100830.2 AC103681.2 AC103724.3 AC103739.1 AC103843.1 AC103855.3 AC103952.1 AC104066.3 AC104123.1 AC104365.3 AC104564.5 AC104662.2 AC104984.2 AC104985.1 AC105137.2 AC105180.1 AC105290.1 AC105924.1
AC106028.2 AC106871.1 AC106872.5 AC106873.1 AC107396.1 AC108134.2 AC108134.3 AC108136.1 AC108863.2 AC109322.1 AC109809.1 AC110058.1 AC110285.6 AC110597.3 AC110769.2 AC110792.2 AC111194.1 AC112219.2 AC112220.2 AC112721.2 AC112907.1 AC113391.2 AC113398.2 AC113608.2 AC114271.1
AC114489.1 AC114956.1 AC114956.3 AC116021.1 AC116036.2 AC116913.1 AC117498.1 AC118553.1 AC118555.1 AC119396.1 AC119677.1 AC120024.1 AC121338.1 AC123595.2 AC123912.2 AC124016.2 AC124276.1 AC124283.1 AC125494.1 AC126696.1 AC126773.6 AC127002.2 AC127024.2 AC127459.1 AC127521.1
AC128687.2 AC128709.1 AC130343.2 AC130371.1 AC131971.1 AC132872.2 AC133065.1 AC133550.3 AC133552.5 AC134349.1 AC134772.1 AC135048.3 AC135050.4 AC135371.1 AC135782.3 AC136475.5 AC136475.7 AC136475.9 AC138123.1 AC138466.1 AC138932.5 AC139100.1 AC139887.1 AC140658.2 AC142472.1
AC145207.2 AC145207.7 AC145285.3 AC145285.6 AC147651.3 AC231533.1 AC233992.3 AC239799.1 AC241644.3 AC242426.2 AC242426.3 AC243585.2 AC243829.1 AC243829.2 AC243960.1 AC243960.3 AC244034.2 AC245052.1 AC245164.1 AC245884.10 AC246787.2 AC254629.1 ACAA1 ACAA2 ACACA
ACACB ACAD10 ACAD8 ACAD9 ACADSB ACAP2 ACAP3 ACAT2 ACBD4 ACBD5 ACBD7 ACCS ACER2 ACHE ACIN1 ACKR2 ACKR3 ACKR5 ACLY ACO2 ACOT11 ACOT13 ACOT2 ACOT7 ACOT8
ACOX1 ACOX2 ACOX3 ACP1 ACP2 ACP3 ACP5 ACP6 ACRBP ACSF2 ACSF3 ACSL1 ACSL3 ACSL5 ACSL6 ACSL6-AS1 ACSM3 ACSS1 ACSS2 ACTA2 ACTB ACTE1P ACTG1 ACTL6A ACTN1
ACTN1-DT ACTN3 ACTN4 ACTR10 ACTR1A ACTR3 ACTR3C ACTR6 ACTR8 ACVR1 ACVR1C ACVR2A ACY1 ACYP2 AD000671.3 ADA2 ADAM10 ADAM15 ADAM17 ADAM2 ADAM22 ADAM24P ADAM28 ADAM32 ADAMTS1
ADAMTS10 ADAMTS12 ADAMTS14 ADAMTS17 ADAMTS19 ADAMTS3 ADAMTS6 ADAMTS7P4 ADAMTS9 ADAMTSL2 ADAMTSL3 ADAMTSL4 ADAP1 ADAP2 ADAR ADARB2 ADARB2-AS1 ADAT2 ADAT3 ADCK2 ADCY4 ADCY7 ADD1 ADD3 ADD3-AS1
ADGB ADGB-DT ADGRA1 ADGRA2 ADGRA3P1 ADGRB2 ADGRB3 ADGRD1 ADGRE1 ADGRE2 ADGRE3 ADGRE5 ADGRF1 ADGRF3 ADGRG3 ADGRG5 ADGRG6 ADGRV1 ADHFE1 ADISSP ADK ADM ADM5 ADNP ADNP2
ADO ADORA3 ADPGK ADPGK-AS1 ADPRH ADPRM ADPRS ADRA2A ADTRP AEBP2 AEN AF111167.1 AF129075.2 AFAP1L1 AFAP1L2 AFDN AFF1 AFF3 AFF4 AFF4-DT AFG1L AFG2A AFG3L2 AFMID AFTPH
AGAP2 AGAP2-AS1 AGAP3 AGBL2 AGBL3 AGBL5 AGBL5-AS1 AGFG1 AGGF1 AGK AGK-DT AGL AGO2 AGO3 AGPAT1 AGPAT3 AGPAT5 AGPS AGPS-DT AGRN AGT AGTPBP1 AGXT AGXT2 AHCTF1
AHCY AHCYL1 AHCYL2 AHI1 AHI1-DT AHNAK AHRR AHSA1 AHSA2P AIDA AIF1 AIF1L AIFM1 AIG1 AIM2 AIMP1 AIP AIRIM AJ009632.2 AJUBA AK3 AK3P3 AK4 AK5 AK6
AK9 AKAP1 AKAP1-DT AKAP11 AKAP13 AKAP19 AKAP2 AKAP7 AKAP8 AKAP8L AKAP9 AKIRIN1P1 AKIRIN2 AKNA AKNAD1 AKR1A1 AKR1B1 AKR1C3 AKR1E2 AKT1 AKT1S1 AKT2 AL008635.1 AL008718.2 AL008721.2
AL009181.1 AL020994.1 AL020997.2 AL021578.1 AL021878.2 AL022157.1 AL022310.1 AL022313.2 AL022328.3 AL023806.1 AL024474.2 AL031123.2 AL031280.1 AL031432.3 AL031593.1 AL031665.2 AL031767.1 AL031985.3 AL034428.1 AL034548.1 AL034550.1 AL035420.3 AL049569.1 AL049597.2 AL049775.2
AL049780.2 AL049796.1 AL049871.1 AL050320.1 AL050403.2 AL078587.1 AL109614.1 AL109811.1 AL109811.4 AL109945.1 AL109976.1 AL117332.1 AL118558.3 AL121782.1 AL121845.4 AL121944.1 AL122008.1 AL132712.1 AL133297.1 AL133343.1 AL133355.1 AL133372.2 AL135818.1 AL135818.2 AL135905.1
AL135999.3 AL136181.1 AL136301.1 AL136309.4 AL136361.1 AL136368.1 AL137026.1 AL137060.3 AL137779.1 AL137798.1 AL137856.1 AL138762.1 AL138767.1 AL138831.2 AL138995.1 AL139022.2 AL139035.1 AL139099.1 AL139099.4 AL139120.1 AL139130.1 AL139246.4 AL139286.2 AL139288.1 AL139383.1
AL139384.2 AL139412.1 AL139420.2 AL157762.1 AL157786.1 AL157813.1 AL157888.1 AL158071.4 AL158151.3 AL158151.4 AL158152.2 AL158207.2 AL158211.2 AL158211.3 AL158817.1 AL158832.1 AL160291.1 AL161640.1 AL161668.4 AL161729.1 AL161729.2 AL161937.1 AL162258.2 AL162274.1 AL162311.3
AL162412.1 AL162426.1 AL162713.1 AL162726.1 AL353581.1 AL353708.1 AL353708.3 AL353771.1 AL354836.1 AL355001.2 AL355075.3 AL355303.1 AL355482.1 AL355490.2 AL355974.1 AL356017.1 AL356019.1 AL356364.1 AL356414.1 AL356441.1 AL356489.1 AL358334.1 AL358781.1 AL358933.1 AL359081.1
AL359182.1 AL359532.1 AL359711.2 AL359764.1 AL359921.2 AL359979.1 AL360267.1 AL365356.1 AL365436.2 AL390037.1 AL391261.2 AL392046.1 AL392086.1 AL442128.2 AL445430.2 AL445490.1 AL445685.1 AL450468.1 AL450468.2 AL451067.1 AL451081.1 AL451085.1 AL512310.9 AL512604.3 AL512652.1
AL512785.1 AL583859.1 AL589765.6 AL589990.1 AL590666.3 AL590787.1 AL590822.1 AL591845.1 AL592071.1 AL592494.2 AL596094.1 AL596188.1 AL596451.1 AL627171.1 AL627443.1 AL645608.8 AL645939.4 AL646090.1 AL663074.1 AL669970.2 AL671710.1 AL691403.2 AL731555.1 AL731566.2 AL731577.2
AL732314.6 ALAD ALAS1 ALDH1A2 ALDH1A3-AS1 ALDH1L1-AS1 ALDH1L2 ALDH3B1 ALDH3B2 ALDH4A1 ALDH7A1 ALDOA ALG1 ALG10 ALG10B ALG11 ALG12 ALG13 ALG1L2 ALG2 ALG5 ALG8 ALG9 ALKBH1 ALKBH2
ALKBH3 ALKBH4 ALKBH6 ALKBH7 ALKBH8 ALLC ALOX12B ALOX5AP ALPK3 ALPL ALS2 ALX1 ALYREF AMANZI AMBRA1 AMD1 AMDHD1 AMFR AMN1 AMN1-AS1 AMOT AMOTL1 AMPD2 AMPD3 AMPH
AMZ2 ANAPC1 ANAPC10 ANAPC11 ANAPC13 ANAPC16 ANAPC2 ANAPC4 ANAPC5 ANG ANGEL1 ANGEL2 ANGPT1 ANGPT2 ANGPTL2 ANGPTL4 ANGPTL6 ANK2 ANKAR ANKDD1A ANKFY1 ANKHD1 ANKHD1-DT ANKHD1-EIF4EBP3 ANKIB1
ANKLE1 ANKLE2 ANKMY2 ANKRA2 ANKRD10 ANKRD11 ANKRD12 ANKRD13A ANKRD13C ANKRD13C-DT ANKRD13D ANKRD17 ANKRD17-DT ANKRD18B ANKRD19P ANKRD20A11P ANKRD20A5P ANKRD22 ANKRD24 ANKRD26 ANKRD28 ANKRD31 ANKRD33 ANKRD33B ANKRD35
ANKRD36 ANKRD36BP2 ANKRD40 ANKRD42 ANKRD42-DT ANKRD44 ANKRD45 ANKRD49 ANKRD54 ANKRD6 ANKRD60 ANKRD66 ANKS1A ANKS1B ANKS6 ANKZF1 ANLN ANO10 ANO6 ANO9 ANP32A ANP32B ANP32E ANPEP ANTKMT
ANTXR1 ANTXR2 ANXA1 ANXA10 ANXA11 ANXA2 ANXA2R ANXA4 ANXA6 ANXA7 AOAH AOX1 AOX2P AP000317.1 AP000347.2 AP000350.5 AP000432.1 AP000785.1 AP000808.1 AP000894.4 AP000911.1 AP000919.4 AP001046.1 AP001099.1 AP001189.5
AP001267.1 AP001267.2 AP001267.4 AP001269.4 AP001363.2 AP001372.1 AP001412.1 AP001429.1 AP001432.1 AP001437.1 AP001453.2 AP001469.3 AP002358.1 AP002478.2 AP002768.1 AP002770.1 AP002807.1 AP003096.1 AP003119.1 AP003354.2 AP003419.2 AP003472.2 AP003476.1 AP003486.1 AP004609.3
AP005273.1 AP005329.3 AP006287.2 AP006547.1 AP006621.1 AP007216.2 AP1B1 AP1G1 AP1M1 AP1S2 AP2A2 AP2B1 AP2S1 AP3B1 AP3B2 AP3M1 AP3M2 AP3S2 AP4E1 AP4M1 AP5M1 AP5S1 APAF1 APBA1 APBA2
APBA3 APBB1 APBB1IP APBB2 APBB3 APC APEH APELA APEX1 APH1B API5 APIP APLF APLP2 APOB APOBEC3C APOBEC3D APOBR APOC2 APOL2 APOL3 APOL4 APOL6 APOLD1 APOM
APOO APP APP-DT APPBP2 APPL2 APRT APTR APTX AQP11 AQP3 AQP4-AS1 AQR ARAP1 ARAP2 ARAP2-AS1 ARAP3 ARB2A ARC AREG AREL1 ARF1 ARF3 ARF4 ARF5 ARF6
ARFGAP1 ARFIP1 ARFRP1 ARGLU1 ARHGAP1 ARHGAP10 ARHGAP11B-DT ARHGAP12 ARHGAP15 ARHGAP17 ARHGAP18 ARHGAP20 ARHGAP21 ARHGAP22 ARHGAP24 ARHGAP25 ARHGAP26 ARHGAP27 ARHGAP27P1-BPTFP1-KPNA2P3 ARHGAP29 ARHGAP29-AS1 ARHGAP30 ARHGAP31 ARHGAP31-AS1 ARHGAP4
ARHGAP45 ARHGAP5 ARHGAP9 ARHGDIA ARHGDIB ARHGEF1 ARHGEF10 ARHGEF11 ARHGEF17 ARHGEF17-AS1 ARHGEF19 ARHGEF2 ARHGEF2-AS2 ARHGEF3 ARHGEF3-AS1 ARHGEF37 ARHGEF38 ARHGEF39 ARHGEF4 ARHGEF40 ARHGEF6 ARHGEF7 ARHGEF9 ARID1A ARID1B
ARID2 ARID3A ARID3B ARID4A ARID4B ARID5A ARID5B ARIH1 ARIH2 ARK2C ARK2N ARL1 ARL11 ARL14EP ARL15 ARL16 ARL2 ARL2-SNX15 ARL2BP ARL3 ARL4A ARL5A ARL5B ARL5C ARL6
ARL6IP1 ARL6IP4 ARL6IP5 ARL6IP6 ARL8B ARLNC1 ARMC1 ARMC10 ARMC2 ARMC3 ARMC5 ARMC7 ARMC8 ARMC8P1 ARMCX1 ARMCX3 ARMCX4 ARMCX5 ARMCX5-GPRASP2 ARMH1 ARMH3 ARMH4 ARNT ARNT2-AS3 ARPC1B
ARPC2 ARPC4 ARPC4-TTLL3 ARPC5L ARPP19 ARPP21 ARRB1 ARRB2 ARRDC1-AS1 ARRDC3 ARRDC3-AS1 ARRDC4 ARSA ARSG ARSI ARSK ARV1 ASAH1 ASAP1 ASAP3 ASB1 ASB10 ASB13 ASB2 ASB6
ASB7 ASB8 ASCC1 ASCC2 ASCC3 ASF1A ASGR2 ASH1L ASH2L ASIC1 ASIC3 ASIC4 ASMER1 ASNS ASNSD1 ASPH ASPSCR1 ASS1P11 ASTE1 ASXL1 ASXL2 ASXL3 ATAD1 ATAD2 ATAD2B
ATAD3A ATAD3B ATAD5 ATAT1 ATE1 ATF1 ATF2 ATF3 ATF4 ATF5 ATF6B ATF7IP ATF7IP2 ATG10 ATG101 ATG12 ATG13 ATG14 ATG16L1 ATG16L2 ATG2B ATG3 ATG4A ATG4C ATG4D
ATG5 ATG7 ATG9A ATIC ATM ATMIN ATOSA ATP10B ATP10D ATP11A ATP11C ATP13A1 ATP13A3 ATP1A1 ATP1A3 ATP1B1 ATP1B3 ATP23 ATP2A2 ATP2A3 ATP2B1 ATP2B2 ATP2B4 ATP2C1 ATP5F1A
ATP5F1B ATP5F1C ATP5IF1 ATP5MC1 ATP5MC2 ATP5MC3 ATP5MG ATP5MJ ATP5MK ATP5PF ATP6AP1 ATP6V0A1 ATP6V0B ATP6V0D1 ATP6V0D1-DT ATP6V0E1P1 ATP6V1A ATP6V1B1 ATP6V1B2 ATP6V1C1 ATP6V1D ATP6V1E2 ATP6V1F ATP6V1H ATP7A
ATP7B ATP8A1 ATP8B1 ATP8B2 ATP8B3 ATP8B4 ATP9B ATPAF1 ATPSCKMT ATR ATRAID ATRNL1 ATXN1 ATXN10 ATXN2 ATXN2-AS ATXN2L ATXN7 ATXN7L1 ATXN7L3 ATXN7L3-AS1 ATXN7L3B AUP1 AURKA AURKAIP1
AUTS2 AVEN AVIL AVL9 AVPI1 AXDND1 AXL AZGP1 AZU1 B2M B3GALNT1 B3GALNT2 B3GALT4 B3GALT6 B3GALT9 B3GAT1 B3GAT3 B3GNT2 B3GNT3 B3GNT4 B3GNT5 B3GNT6 B3GNT8 B4GALT2 B4GALT3
B4GALT4 B4GALT5 B4GALT6 B4GALT7 B4GAT1 B4GAT1-DT B9D1 B9D2 BAALC BABAM1 BACC1 BACE1 BACH2 BAG1 BAG4 BAG5 BAG6 BAHCC1 BAHD1 BAIAP2 BAIAP2-DT BAIAP3 BAK1 BALR6 BAMBI
BANF1 BANK1 BANP BAP1 BARD1 BARHL2 BATF BAX BAZ1A-AS1 BAZ1B BAZ2A BAZ2B BBC3 BBIP1 BBLN BBOF1 BBOX1 BBS12 BBS2 BBS4 BBS7 BBS7-DT BBS9 BBX BCAN-AS2
BCAP29 BCAP31 BCAR3 BCAS3 BCAS4 BCAT1 BCAT2 BCCIP BCDIN3D BCDIN3D-AS1 BCKDHA BCKDHB BCKDK BCL11A BCL11B BCL2 BCL2A1 BCL2L1 BCL2L11 BCL2L12 BCL2L13 BCL2L15 BCL2L2 BCL2L2-PABPN1 BCL3
BCL6 BCL6B BCL7A BCL7B BCL9 BCL9L BCLAF1 BCOR BDNF BDNF-AS BDP1 BECN1 BEGAIN BEND3 BEND3P2 BEND4 BEND5 BEND6 BEND7 BEST1 BEST3 BET1L BFAR BFSP1 BFSP2-AS1
BGLAP BHLHE22 BHLHE40 BHLHE40-AS1 BICC1 BICD1 BICD2 BICRA BICRA-AS2 BICRAL BID BIN1 BIN2 BIRC3 BIRC5 BIRC6 BISPR BIVM BKGD BLCAP BLM BLMH BLNK BLOC1S1 BLOC1S2
BLOC1S4 BLOC1S5 BLOC1S5-TXNDC5 BLTP1 BLTP2 BLTP3A BLTP3B BLTP3B-DT BLVRA BLZF1 BMAL1 BMAL2 BMF BMI1 BMP1 BMP4 BMP7 BMP8A BMP8B BMPER BMPR1A BMPR2 BMS1 BNC2 BNIP1
BNIP2 BNIP3 BNIP3P31 BOD1 BOD1L1 BOLA1 BOLA3 BOLA3-DT BOP1 BORA BORCS5 BORCS8 BPHL BPI BPIFB4 BPTF BRAT1 BRCA2 BRCC3 BRD2 BRD3OS BRD4 BRF1 BRI3 BRI3BP
BRIP1 BRIX1 BRK1 BRME1 BRMS1 BRMS1L BROX BRPF1 BRPF3 BRWD1 BSCL2 BSDC1 BSG BSN-DT BST2 BTBD1 BTBD10 BTBD19 BTBD2 BTBD6 BTBD7P2 BTBD9 BTC BTD BTF3
BTF3L4 BTG1 BTG2 BTG2-DT BTK BTN1A1 BTN2A2 BTN3A2 BTNL12P BTNL8 BTRC BUB1B BUB3 BUD13-DT BUD31 BX284668.6 BX323046.1 BX546450.2 BYSL BZW1 BZW1-AS1 BZW2 C10orf105 C10orf143 C10orf55
C10orf88 C10orf90 C10orf95-AS1 C11orf21 C11orf24 C11orf52 C11orf58 C11orf68 C11orf71 C11orf91 C11orf96 C11orf97 C12orf42 C12orf43 C12orf57 C12orf60 C12orf76 C14orf119 C14orf93 C15orf40 C15orf61 C15orf62 C16orf46 C16orf54 C16orf95
C16orf95-DT C17orf100 C17orf58 C17orf67 C17orf75 C18orf15 C18orf32 C18orf54 C19orf12 C19orf38 C19orf44 C19orf47 C1D C1GALT1 C1GALT1C1 C1orf105 C1orf122 C1orf167 C1orf174 C1orf21 C1orf21-DT C1orf216 C1orf35 C1orf52 C1orf53
C1orf74 C1QA C1QL3 C1QL4 C1QTNF1 C1QTNF6 C1RL C1RL-AS1 C2 C20orf141 C22orf15 C22orf46P C2CD3 C2CD4B C2CD4C C2CD5 C2orf15 C2orf42 C2orf48 C2orf68 C2orf69P4 C2orf72 C2orf76 C2orf92 C3
C3AR1 C3orf86P C4orf17 C4orf33 C4orf46 C5AR2 C5orf22 C5orf24 C5orf34 C5orf63 C6orf118 C6orf120 C6orf136 C6orf163 C6orf47 C6orf52 C6orf62 C6orf89 C7orf25 C8G C8orf33 C8orf76 C8orf82 C9 C9orf43
C9orf72 C9orf85 CA10 CA11 CA14 CA2 CA5B CA7 CAAP1 CAB39 CAB39L CABIN1 CABLES1 CABLES2 CABP1 CABP1-DT CACHD1 CACNA1A CACNA1D CACNA1H CACNA2D1 CACNA2D4 CACNB1 CACNB2 CACNB4
CACTIN CACUL1 CACYBP CAGE1 CALB1 CALCB CALCOCO1 CALCOCO2 CALCRL CALD1 CALM1 CALM2 CALM3 CALML4 CALR CALR3 CALU CAMK1D CAMK2B CAMK2D CAMK2N2 CAMK4 CAMKK2 CAMKMT CAMLG
CAMP CAMSAP1 CAMTA2 CANT1 CANX CAP1 CAP1P2 CAPG CAPN1 CAPN1-AS1 CAPN10 CAPN14 CAPN7 CAPN9-AS1 CAPNS1 CAPNS2 CAPRIN1 CAPS2 CAPZA1 CAPZA2 CAPZB CARD14 CARD8 CARF CARHSP1
CARHSP1-DT CARMIL1 CARMIL2 CARS1 CARS2 CASC3 CASK CASKIN2 CASP1 CASP10 CASP2 CASP6 CASP8 CASP9 CASS4 CAST CAT CATIP-AS1 CATSPER1 CATSPER2P1 CATSPERD CATSPERE CATSPERG CATSPERQ CAV2
CAV2-DT CAVIN2 CBARP CBFA2T2 CBFA2T3 CBFB CBLL1 CBLL1-AS1 CBR3-AS1 CBR4 CBX1 CBX2 CBX3 CBX5 CBX6 CBX7 CBX8 CBY1 CC2D1A CC2D1B CC2D2A CC2D2B CCAR1 CCAR2 CCDC102B
CCDC107 CCDC110 CCDC117 CCDC12 CCDC121 CCDC124 CCDC125 CCDC127 CCDC13 CCDC134 CCDC136 CCDC137 CCDC137P1 CCDC138 CCDC14 CCDC140 CCDC141 CCDC142 CCDC15 CCDC150 CCDC157 CCDC159 CCDC163 CCDC167 CCDC169
CCDC169-SOHLH2 CCDC171 CCDC174 CCDC175 CCDC183 CCDC183-AS1 CCDC186 CCDC191 CCDC194 CCDC25 CCDC28A CCDC28A-AS1 CCDC28B CCDC30 CCDC32 CCDC33 CCDC33-AS1 CCDC34 CCDC38 CCDC40 CCDC43 CCDC47 CCDC51 CCDC57 CCDC59
CCDC6 CCDC61 CCDC62 CCDC66 CCDC69 CCDC7 CCDC77 CCDC80 CCDC83 CCDC85A CCDC86 CCDC87 CCDC88A CCDC88B CCDC88C CCDC9 CCDC91 CCDC92 CCDC93 CCDC97 CCER2 CCHCR1 CCL19 CCL2 CCL22
CCL24 CCL28 CCL3 CCL3L3 CCL4 CCL4L2 CCL5 CCL7 CCM2 CCM2L CCN1 CCN3 CCN5 CCNA2 CCNB1 CCNC CCND1 CCND2 CCND3 CCNDBP1 CCNE1 CCNG1 CCNG2 CCNG2P1 CCNH
CCNI CCNI2 CCNJ CCNK CCNL1 CCNL2 CCNO CCNO-DT CCNQ CCNT1 CCNT2 CCNY CCP110 CCPG1 CCR1 CCR2 CCR4 CCR5AS CCR7 CCRL2 CCS CCSAP CCSER2 CCT2 CCT3
CCT5 CCT6A CCT6B CCT6P1 CCT6P3 CCT7 CCT8 CCZ1P1 CD101-AS1 CD109 CD151 CD160 CD164 CD1C CD200 CD200R1 CD207 CD209 CD22 CD226 CD24 CD244 CD247 CD27-AS1 CD274
CD276 CD2BP2 CD300A CD300C CD300LB CD300LD CD300LF CD320 CD33 CD34 CD36 CD3D CD3E CD4 CD40 CD44 CD44-DT CD46 CD47 CD48 CD53 CD55 CD63 CD63-AS1 CD69
CD72 CD79B CD81 CD82 CD83 CD93 CD96 CD99L2 CD99P1 CDC123 CDC14A CDC14B CDC16 CDC20 CDC20-DT CDC20B CDC23 CDC25B CDC25C CDC26 CDC37L1 CDC37L1-DT CDC40 CDC42 CDC42EP3
CDC42EP4 CDC42SE1 CDC42SE2 CDC45 CDC50A CDC5L CDC6 CDC7 CDCA2 CDCA5 CDCA7 CDCA7L CDCP2 CDH13-AS2 CDH17 CDH2-AS1 CDH24 CDH26 CDH3 CDH5 CDHR2 CDHR3 CDIPT CDIPTOSP CDK1
CDK11B CDK12 CDK13 CDK14 CDK17 CDK19 CDK20 CDK2AP1 CDK2AP2 CDK4 CDK5RAP1 CDK5RAP2 CDK5RAP3 CDK6 CDK6-AS1 CDK7 CDK8 CDK9 CDKAL1 CDKL1 CDKL3 CDKN1B CDKN2A CDKN2AIP CDKN2C
CDKN2D CDKN3 CDNF CDR2 CDR2-DT CDRT15P3 CDT1 CDV3 CDYL CEACAM1 CEACAM21 CEACAM3 CEACAM7 CEBPA-DT CEBPB-AS1 CEBPE CEBPG CECR2 CECR3 CELF1 CELF2 CELF2-AS2 CELSR1 CEMIP CEMIP2
CEMP1 CENATAC CENPC CENPE CENPF CENPH CENPK CENPN CENPO CENPP CENPQ CENPT CENPU CENPV CENPW CENPX CEP104 CEP112 CEP120 CEP128 CEP131 CEP135 CEP15 CEP152 CEP170
CEP192 CEP20 CEP250 CEP290 CEP295 CEP295NL CEP350 CEP41 CEP43 CEP44 CEP55 CEP57 CEP57L1 CEP63 CEP68 CEP70 CEP72 CEP76 CEP78 CEP83 CEP83-DT CEP85 CEP85L CEP89 CEP95
CEP97 CEPT1 CERK CERS2 CERT1 CES2 CETN3 CETN3-AS1 CFAP119 CFAP157 CFAP161 CFAP184 CFAP20 CFAP20DC CFAP20DC-AS1 CFAP210 CFAP221 CFAP251 CFAP276 CFAP298 CFAP298-TCP10L CFAP36 CFAP410 CFAP418 CFAP57
CFAP61 CFAP65-AS1 CFAP68 CFAP73 CFAP74 CFAP96 CFAP97 CFAP97D1 CFD CFDP1 CFL1 CFL1P1 CFL2 CFLAR CFLAR-AS1 CFP CGAS CGB7 CH25H CHAC1 CHAF1A CHAF1B CHAMP1 CHCHD1 CHCHD2
CHCHD2P1 CHCHD3 CHCHD4 CHCHD5 CHCT1 CHD1 CHD1L CHD2 CHD3 CHD9 CHD9NB CHEK1 CHEK2 CHERP CHFR CHGB CHI3L1 CHIC2 CHID1 CHILL1 CHKA CHKB CHKB-CPT1B CHL1 CHLSN
CHM CHML CHMP1A CHMP2A CHMP2B CHMP3 CHMP4A CHMP4B CHMP5 CHMP7 CHODL CHORDC1 CHP1 CHPF CHPF2 CHPT1 CHRD CHRM3-AS1 CHRM3-AS2 CHRNA2 CHRNA5 CHRNA6 CHRNA9 CHRNB4 CHRNE
CHROMR CHST10 CHST11 CHST12 CHSY1 CHSY3 CHTF8 CHURC1 CHURC1-FNTB CIAO1 CIAO2A CIAO2B CIAPIN1 CIART CIB1 CIB2 CIBAR1 CIBAR1-DT CIC CICP12 CIDECP1 CILK1 CIMAP1B CIMIP2C CIMIP4
CIMIP5 CIPC CIRBP CIROZ CIRSR CISD1 CISD2 CISD3 CISH CISTR CIT CITED2 CIZ1 CKAP2 CKAP2-DT CKAP2L CKLF CKLF-CMTM1 CKMT2-AS1 CKS1B CKS2 CLASP1 CLASP2 CLCC1 CLCN3
CLCN6 CLDN14-AS1 CLDN15 CLDN18 CLDN2 CLDN20 CLDN22 CLDN23 CLDN4 CLDND2 CLEC10A CLEC11A CLEC12A CLEC16A CLEC2D CLEC4A CLEC4E CLGN CLHC1 CLIC1 CLIC3 CLIC4 CLINT1 CLIP4 CLK1
CLK3 CLMP CLN3 CLN6 CLNK CLNS1A CLOCK CLP1 CLPB CLPS CLPSL2 CLPTM1L CLPX CLRN3 CLSTN1 CLSTN3 CLTA CLTC CLU CLUH CLUHP5 CLUL1 CLVS1 CMAHP CMC1
CMC2 CMIP CMTM2 CMTM3 CMTM4 CMTM5 CMTR1 CMTR2 CNBD2 CNDP1 CNDP2 CNEP1R1 CNGA1 CNGA3 CNGA4 CNGB3 CNIH1 CNIH2 CNIH3 CNIH3-AS2 CNKSR1 CNKSR3 CNN2 CNNM2 CNOT1
CNOT10 CNOT12 CNOT2 CNOT3 CNOT4 CNOT6L CNOT7 CNOT8 CNP CNPPD1 CNR2 CNST CNTD1 CNTLN CNTNAP2 CNTRL COA1 COA3 COA4 COA5 COA6 COA6-AS1 COA7 COA8 COBL
COBLL1 COG1 COG2 COG3 COG4 COG6 COG8 COIL COL12A1 COL13A1 COL18A1 COL19A1 COL1A1 COL1A2 COL24A1 COL27A1 COL6A1 COL6A4P1 COL7A1 COL9A1 COL9A2 COL9A3 COLCA1 COLGALT1 COLGALT2
COMMD1 COMMD10 COMMD2 COMMD3 COMMD3-BMI1 COMMD4 COMMD5 COMMD5P1 COMMD6 COMMD7 COMMD8 COP1 COPB1 COPB2 COPB2-DT COPG2 COPRS COPS2 COPS3 COPS4 COPS5 COPS7A COPS7B COPS8 COPS8-DT
COPZ1 COQ10B COQ2 COQ5 COQ6 COQ8A COQ8B CORIN CORO1A CORO1B CORO1C CORO2A CORO2B CORO6 CORO7 CORO7-PAM16 COTL1 COX10 COX10-DT COX11 COX15 COX16 COX17 COX19 COX20
COX4I1 COX5A COX5B COX6A1 COX6B1 COX6B1P6 COX6C COX7A2 COX7A2L COX7C COXFA4 CP CPA1 CPA3 CPA6 CPAMD8 CPB1 CPB2-AS1 CPD CPE CPEB1 CPEB1-AS1 CPEB2 CPEB4 CPLANE1
CPLANE2 CPLX3 CPM CPNE1 CPNE2 CPNE3 CPNE5 CPNE8 CPQ CPSF1 CPSF2 CPSF3 CPSF4 CPSF4L CPSF7 CPT1A CPT2 CPVL CPXM1 CR1 CR2 CR559946.1 CR559946.2 CR936218.1 CRABP2
CRACD CRACR2B CRADD CRAMP1 CRAT CRAT37 CRB1 CRBN CREB1 CREB3L4 CREB5 CREBL2 CREBZF CREG2 CRELD1 CRELD2 CREM CRIM1 CRIM1-DT CRIP1 CRIP2 CRISPLD1 CRK CRKL CRLF2
CRLF3 CRLS1 CRMP1 CROCC CROCCP2 CROCCP3 CROT CRPPA-AS1 CRTAM CRTC3 CRYBB1 CRYBG1 CRYL1 CRYZ CRYZL1 CS CSAD CSDE1 CSE1L CSE1L-DT CSF1R CSF2RA CSF2RB CSF3R CSGALNACT1
CSGALNACT2 CSGALNACT2-DT CSK CSMD3 CSNK1A1 CSNK1D CSNK1G2 CSNK2A1 CSNK2A2 CSNK2B CSPG5 CSPP1 CSRNP2 CSRNP3 CSRP1 CST3 CST7 CST9LP2 CSTF1 CSTF2 CSTF2T CSTPP1 CT66 CTAGE14P CTBP1
CTBP2 CTBS CTCF CTDP1 CTDP1-DT CTDSP1 CTDSP2 CTDSPL CTDSPL2 CTH CTNNA1 CTNNA3 CTNNAL1 CTNNB1 CTNNBIP1 CTNNBL1 CTNND1 CTNND2 CTNS CTR9 CTSA CTSB CTSC CTSD CTSG
CTSH CTSK CTSV CTSW CTSZ CTTN CTTNBP2 CTU1 CTU2 CTXN1 CUBNP1 CUEDC1 CUEDC2 CUL1 CUL4A CUL4B CUL5 CUL7 CUL9 CUTA CUTALP CUTC CUX1 CUX2 CWC15
CWC22 CWC25 CWC27 CWF19L1 CWF19L2 CX3CR1 CXCL1 CXCL16 CXCL2 CXCL3 CXCL8 CXCR3 CXXC1 CXXC5-AS1 CYB561 CYB561A3 CYB561D2 CYB5A CYB5B CYB5D1 CYB5D2 CYB5R1 CYB5R3 CYBA CYBC1
